# MP_ABNORMAL_VENTRICLE_PAPILLARY_MUSCLE_MORPHOLOGY

Organism: Mus musculus
Source: MSigDB 2026.2.Mm, Mammalian Phenotype Ontology

any structural anomaly of one of the group of myocardial bundles which terminate in the chordae tendineae that attach to the cusps of the atrioventricular valves; each ventricle has an anterior and a posterior papillary muscle; the right ventricle sometimes has a septal papillary muscle

Members (5):
Rxra, Tnnc1, Mospd3, Mybpc3, Des

Exact source: MP:0004058
